# Skeletal Muscle Fiber Degeneration MP:0009412

Organism: Mus musculus
Source: Enrichr library MGI Mammalian Phenotype Level 4 2024
Set type: genes associated with a phenotype
Resource: http://www.informatics.jax.org/

Genes (21):
Myh4 Myof Ank1 Coq8a Zfp106 Klhl31 Des Asnsd1 Synm Hspb8 Pfkm Dmd Fkrp Cfl2 Ryr1 Bag3 Dysf Large1 Flnc Sgcb Hprt1
